Organism: Homo sapiens
Source: miEAA, GO Annotations indirect mature

microRNAs (168):
hsa-miR-181d-5p, hsa-miR-1247-3p, hsa-miR-4763-3p, hsa-miR-1249-5p, hsa-miR-19a-3p, hsa-miR-6801-3p, hsa-miR-504-5p, hsa-miR-5003-5p, hsa-miR-24-3p, hsa-miR-18a-5p, hsa-miR-1228-3p, hsa-miR-3065-5p, hsa-miR-3065-3p, hsa-miR-4682, hsa-miR-638, hsa-miR-3154, hsa-miR-27a-3p, hsa-miR-5702, hsa-miR-6770-5p, hsa-miR-4531, hsa-miR-6810-3p, hsa-miR-30b-5p, hsa-miR-92a-2-5p, hsa-miR-5196-3p, hsa-miR-6778-5p,
hsa-miR-6722-3p, hsa-miR-106a-5p, hsa-miR-4644, hsa-miR-7515, hsa-miR-937-5p, hsa-miR-1233-5p, hsa-miR-383-3p, hsa-miR-4736, hsa-miR-4728-5p, hsa-miR-4271, hsa-miR-6882-5p, hsa-miR-765, hsa-miR-17-5p, hsa-miR-26a-1-3p, hsa-miR-5197-5p, hsa-miR-10b-5p, hsa-miR-4784, hsa-miR-6883-5p, hsa-miR-155-3p, hsa-miR-150-5p, hsa-miR-6129, hsa-miR-6797-5p, hsa-miR-4650-5p, hsa-miR-6825-5p, hsa-miR-330-3p,
hsa-miR-6780b-5p, hsa-miR-2110, hsa-miR-6133, hsa-miR-1205, hsa-miR-2277-3p, hsa-miR-149-3p, hsa-miR-6760-5p, hsa-miR-92b-3p, hsa-miR-375-3p, hsa-miR-6752-5p, hsa-miR-34a-5p, hsa-miR-4286, hsa-miR-6752-3p, hsa-miR-6127, hsa-miR-3150a-3p, hsa-miR-4651, hsa-miR-4516, hsa-miR-25-3p, hsa-miR-605-5p, hsa-miR-181b-5p, hsa-miR-513b-3p, hsa-miR-939-5p, hsa-miR-324-3p, hsa-miR-4745-5p, hsa-miR-4510,
hsa-miR-5587-3p, hsa-miR-5193, hsa-miR-6749-3p, hsa-miR-30d-5p, hsa-miR-4313, hsa-miR-6757-5p, hsa-miR-8071, hsa-miR-222-3p, hsa-miR-612, hsa-miR-1343-5p, hsa-miR-92a-1-5p, hsa-miR-125a-5p, hsa-miR-6731-5p, hsa-miR-30a-5p, hsa-miR-151a-5p, hsa-miR-3150b-3p, hsa-miR-4481, hsa-miR-4276, hsa-miR-221-3p, hsa-miR-19b-3p, hsa-miR-5703, hsa-miR-92a-3p, hsa-miR-3175, hsa-miR-485-5p, hsa-miR-150-3p,
hsa-miR-1264, hsa-miR-6785-5p, hsa-miR-6744-5p, hsa-miR-20a-5p, hsa-miR-300, hsa-miR-1913, hsa-miR-194-3p, hsa-miR-6880-5p, hsa-miR-1909-3p, hsa-miR-30e-5p, hsa-miR-622, hsa-miR-1207-5p, hsa-miR-181d-3p, hsa-miR-7106-5p, hsa-miR-7110-5p, hsa-miR-125b-1-3p, hsa-miR-6751-5p, hsa-miR-28-5p, hsa-miR-16-5p, hsa-miR-4434, hsa-miR-15a-5p, hsa-miR-4722-5p, hsa-miR-3165, hsa-miR-505-5p, hsa-miR-377-3p,
hsa-miR-335-5p, hsa-miR-518c-3p, hsa-miR-6766-5p, hsa-miR-214-5p, hsa-miR-1296-3p, hsa-miR-6835-5p, hsa-miR-1225-3p, hsa-miR-28-3p, hsa-miR-608, hsa-miR-181a-5p, hsa-miR-6756-5p, hsa-miR-660-3p, hsa-miR-6130, hsa-miR-4725-3p, hsa-miR-6763-5p, hsa-miR-4697-3p, hsa-miR-181c-5p, hsa-miR-200a-3p, hsa-miR-324-5p, hsa-miR-1286, hsa-miR-7150, hsa-miR-223-3p, hsa-miR-6842-5p, hsa-miR-185-5p, hsa-miR-663a,
hsa-miR-6803-5p, hsa-miR-214-3p, hsa-miR-4306, hsa-miR-125b-5p, hsa-miR-30c-5p, hsa-miR-4795-5p, hsa-miR-1972, hsa-miR-5693, hsa-miR-6802-3p, hsa-miR-873-5p, hsa-miR-650, hsa-miR-1285-3p, hsa-miR-454-3p, hsa-miR-491-5p, hsa-miR-3529-3p, hsa-miR-8085, hsa-miR-5187-5p, hsa-miR-106b-5p

microRNA set: regulation of cell cycle G2/M phase transition (GO:1902749)
